Disease: Micrognathism
Species: Homo sapiens
Database: DisGeNET, all sources
UMLS: C0025990
Class: Congenital Abnormality

Score 0.3 or more (3):
PQBP1, POLR1A, NMNAT2

Score 0.1 to 0.3 (572):
IRF6 ATR COL2A1 COL11A2 FLNA IGF1R SC5D MAP3K7 TBX1 OFD1 MED12 ZMPSTE24 NIPBL DONSON VPS13B ABL1 ACTA1 ACTB ACTG1 ACTG2 AEBP1 AKT1 ANK1 APC ARCN1
ARVCF ASNS ATP6V1B2 ATP7A ATRX BDNF BMP4 BRCA1 BRAF BRCA2 BUB1 BUB1B C1R C1S RUNX2 SERPINH1 CDC6 CDK5 CENPE CENPF CFL2 CHN1 CHRNA1 CHRND CHRNG
COL1A1 COL1A2 COL3A1 COL6A1 COL6A2 COL6A3 COL9A1 COL9A2 COL9A3 COL10A1 COL11A1 COL12A1 COL13A1 COMT COX7B CREBBP CRMP1 CSNK2A1 CTBP1 CTSK DDX3X DHCR7 DHCR24 DHODH DNA2
DNMT3B DPAGT1 DPH1 DPYD SLC26A2 DVL1 DVL3 DYRK1A EDA EDN1 EDNRA ELN EP300 ERBB3 ERCC1 ERCC2 ERCC4 ERCC5 ERCC6 EVC EXT2 EYA1 EZH2 FANCA FANCC
FANCD2 FANCE BPTF FANCB FANCF FANCG FBN1 FGF3 FGFR1 FGFR2 FLII FLNB FZD2 GATA4 GBA1 GHR GJA1 GLE1 GLI3 GNAI3 GP1BB GTF2I HBA1 HBA2 HCCS
HELLS HNRNPH2 HNRNPU HRAS HSD17B4 HSPG2 IDUA IGF1 IGF2 IGFALS ITGA7 KCNH1 KCNJ6 KRAS LBR LETM1 LIFR LIG4 LIMK1 LMNA LRP4 LRP6 MCM5 MECP2 MITF
KMT2A MMP2 MSX1 MUSK MYCN MYH3 MYH8 MYL2 MYOD1 NBN NEB NEK1 NOTCH2 NOTCH3 NRAS ROR2 DDR2 NUP88 OCRL ORC1 ORC4 P4HB PAH PAX6 PAX9
PCNT PDE6D PDGFRB PEPD PEX1 PEX6 PEX7 PEX10 PEX12 PEX13 PEX14 PIGA PIK3CA PIK3R1 PI4KA PKHD1 PLAGL1 PRRX1 POLD1 POLE PPP3CA MAP2K1 PSMD12 PSPH PTEN
PTH1R PTPN11 NECTIN1 PEX19 PEX2 PEX5 RAD21 RAD51 RAD51C RAF1 RAPSN RARB RASA2 RB1 RBBP8 REV3L RFC2 RIT1 RPL5 RPS6KA3 RPS19 RPS28 RRAS RREB1 SCN8A
SHOX SIX1 SKI SLC25A1 SNRPB SOS1 SOS2 SOX9 SRY SSR4 SYT1 TAF1 TBCD TBCE TBX15 TCOF1 TFAP2A TGFA TGFBR1 TGFBR2 TNNI2 TNNT3 TPM2 TPM3 TRIO
TRPS1 HIRA TWIST1 UBA1 SUMO1 UFD1 VARS1 CLIP2 WFS1 WHCR NSD2 NELFA WNT3 WNT5A WNT7A WNT10B WT1 XRCC2 XRCC4 HMGA2 LZTR1 RBM10 KDM5C SMC1A LAGE3
TRRAP AXIN2 CDC45 PLA2G6 LTBP4 GNPAT PEX3 CNTNAP1 CASK CDK13 TP63 DCHS1 EED PEX11B DPM1 BANF1 DPM2 BAZ1B SMC3 CTDP1 BUB3 HACD1 CRLF1 TRIP13 TRIP12
TRIP11 EFTUD2 PLAA COG1 RECQL4 PEX16 ECEL1 PIGL TBX4 ADAMTS2 POLR1C GTF2IRD1 SEC24C CEP57 SEMA3E KMT2B KIAA0586 PTDSS1 ZBTB24 KIAA0753 SEC24D FIG4 WASHC5 MAFB RBM8A
AMMECR1 HDAC6 ABCC9 HUWE1 GPC6 CD96 SF3B4 CWC27 SPEG TRAIP APC2 KLHL41 TUBB3 EMG1 MAD2L2 ZBTB18 DEAF1 HYOU1 EBP PLK4 STAG2 RAI1 WDR4 CPLX1 SRCAP
TXNL4A MAPRE2 POLR3A MRAS PUF60 CHSY1 CILK1 RAB3GAP1 RAB18 CEP152 ZNF292 IQSEC2 TAB2 PLXND1 ANKLE2 RHOBTB2 BICD2 SATB2 RPGRIP1L NEDD4L SPECC1L ADNP GRIP1 TGDS SUZ12
KAT6B CLCF1 PIGN LEMD3 ORC6 DSTYK RAB3GAP2 COG4 SH2B1 SETBP1 AUTS2 TCTN3 PHGDH VPS33B TBL2 B9D1 INTU GPKOW AHDC1 PGAP2 CCDC22 OSTM1 SETD2 UBE2T ANKRD11
SLC25A24 PSAT1 EFEMP2 GEMIN4 KCNK4 NSDHL TPRKB GMNN WDPCP YARS2 POLR1D ZDHHC9 RLIM TMEM216 KCNK9 PHF21A RAB23 MAP3K20 FGFRL1 RIPK4 TMCO1 NDUFB11 NSUN2 NCAPG2 MKS1
BPNT2 PHIP DYNC2I1 FANCL MSTO1 RFWD3 CEP55 SETD5 ATAD3A FANCI TENT5A POMGNT1 CHD7 FLVCR2 OSGEP PIGV PEX26 VAC14 NUP133 MBD5 ERMARD MCTP2 CPAP HDAC8 ZC4H2
ALG1 LMOD3 INPP5E FAM20C HYMAI KNL1 RPGRIP1 NUP107 SELENON ADGRG6 ERGIC1 GATAD2B ARID1B WDR35 CC2D2A IFT80 DOCK6 FANCM EPG5 SLC25A19 ALX4 PIEZO2 ZNF335 SMOC1 IRF2BPL
STRA6 NSD1 NXN BCL11B UPF3B CPLANE1 ALG8 TMEM231 FAT4 DYNC2H1 PALB2 ALG9 CSPP1 TCTN2 ALG13 PYROXD1 CEP290 WDR26 PUS1 WNT10A COASY B9D2 SLC2A10 TRIM8 CDT1
LAS1L CDCA7 SPRTN BRIP1 ATRIP BLTP1 ANTXR1 UTP23 TMEM107 COG8 SLX4 COL25A1 MYPN LOXL3 MYO18B PIGO ZNF341 WDR73 PIGY DYNC2I2 UBE3B TSR2 TMEM67 NEK9 RFT1
COG7 PGAP3 IFT43 TP53RK C12orf57 TOE1 SP7 B3GALT6 EDARADD TBC1D20 DIS3L2 DNAJC21 AMER1 A2ML1 B3GLCT GSC ARL6IP6 ESCO2 SPRED1 LGI4 BMPER ARX ASXL1 ARID2 DZIP1L
FLCN TAPT1 TUBB HYLS1 JMJD1C STAC3 NALCN H19 TSEN54 PIGW UNC80 DOK7 SH3PXD2B NSMCE2 FAM149B1 RSPO2 CTU2 KIF7 MYMK KBTBD13 D2HGDH RNU4ATAC

Score below 0.1, mostly text-mined (11):
CALML3 CD38 HAS2 KCNJ2 NF1 SET CCT3 WNT1 CSRP3 EIF4A3 COTL1
